Rales
Homo sapiens, Enrichr library DisGeNET

Set type: genes associated with a disease
Resource: https://www.disgenet.org

Genes (16):
TERC, MUC5B, GSTP1, DSP, ABCA3, TERT, FAM13A, PARN, DPP9, ATP11A, SFTPA2, RTEL1, IL4, SFTPA1, SFTPC, STN1
